Gene list: T-cell lymphoma 1A
Species: Homo sapiens
Database: Enrichr library Rare Diseases AutoRIF Gene Lists
Set type: genes associated with a disease
Resource: https://amp.pharm.mssm.edu/geneshot/

Genes (118):
CCR5, MAF, ALK, LCK, EZH2, XAGE1A, CDKN1A, BAX, S100A8, CD34, MECOM, HEMGN, CD1A, NODAL, DNMT3A, CDKN1B, PAK2, CD19, TNFRSF10B, BCL2L11, STAT3, ATM, MYH9, MAL, ABCB1,
CTAG1B, CCND1, BTK, MYB, TIA1, GAPDH, HPR, DHFR, CTAG2, CD38, MAK, GADD45A, STAT5B, LTC4S, TGFB2, CTAGE1, TET2, SPRY4, PBK, CD28, GAN, SMARCA4, CD4, GATA1, KLRD1,
HLA-A, CDK4, ALDH1A2, MYC, PAX5, MITF, SFPQ, SRC, SOX2, CDC6, POU2AF1, AICDA, CCR6, CBX7, ALDH1A1, IRF1, SMPD1, TINCR, TCL1A, F2, MAFG, HMGB1, MECP2, IL15RA, PTEN,
STIL, IL17A, ACE, CCR8, TAL1, MIF, TP53, EFS, CCNA2, RARB, CCL1, MGMT, IDH2, WT1, EBP, SH2D1A, CD2, IL15, CYP19A1, C7, GSK3A, IGF1, SETDB1, POLE, RP1,
CDKN2A, FLG, CHD8, TRAF6, IVL, IKBKB, STMN1, CD5, CST3, MC1R, TNF, MST1, BCR, KLF4, BRAF, STAU1, TP63, UCHL1
